Organism: Mus musculus
Source: MSigDB 2026.2.Mm, GO biological process

Members (7):
- Bcl6 (B cell leukemia/lymphoma 6)
- Clcf1 (cardiotrophin-like cytokine factor 1)
- Foxp3 (forkhead box P3)
- Il4 (interleukin 4)
- Ndfip1 (Nedd4 family interacting protein 1)
- Stat6 (signal transducer and activator of transcription 6)
- Tnfsf4 (tumor necrosis factor (ligand) superfamily, member 4)

Set: GOBP_REGULATION_OF_ISOTYPE_SWITCHING_TO_IGE_ISOTYPES
regulation of isotype switching to IgE isotypes
Exact source: GO:0048293
